Organism: Homo sapiens
Source: Harmonizome dataset GeneRIF Biological Term Annotations
Set type: biological term
Association: gene-biological term associations from literature-supported statements describing functions of genes
Measurement: association by literature curation

Genes (42):
AGTR2, ANKS1A, ANKS1B, BRD2, CD36, CNKSR1, CRP, CXCL8, EGFR, EPHA2, HMGB1, HPX, HSP90AA1, HSP90AB1, ICAM1, IL12B, IL1A, IL1B, IL1R2, IL6, IL6R, IL6ST, ITGAL, ITGB2, MAP3K20,
MAPK8, RAF1, RLN1, ROCK1, SAMHD1, STAG3, STK24, STK26, STK3, TAOK1, TBC1D20, TFAM, TLR4, TLR6, TNFSF9, TP63, TP73

Gene set: sterile
Inability to reproduce after a specified period of unprotected intercourse. Reproductive sterility is permanent infertility. (Experimental Factor Ontology, EFO_0000545)
